# meiosis II cytokinesis (GO:0007111)

Organism: Drosophila melanogaster
Source: FlyEnrichr library GO Biological Process GeneRIF Predicted zscore
Set type: genes predicted for the term from their co-expression with genes already linked to it

Genes (19):
Ote, Iswi, Bub3, Eb1, Cap-D2, Gen, IntS14, Klp61F, SAK, sti, BubR1, PCNA, Klp67A, rept, ball, Prp19, ncd, pav, thoc5
